Relations of Homo sapiens SAC3D1 in curated interaction databases, through Pathway Commons

SAC3D1 interacts with DCUN1D5 (BioGRID) [PMID 26344197]; DDX39B (BioGRID) [PMID 32989256, 33961781]; DDX3X (BioGRID) [PMID 26344197]; GPIHBP1 (BioGRID) [PMID 33961781]; HDLBP (BioGRID) [PMID 26344197]; PRSS33 (IntAct/BioGRID) [PMID 28514442, 33961781]; SEM1 (BioGRID) [PMID 16239144]; TOP3B (BioGRID) [PMID 35748872]; TTC4 (BioGRID) [PMID 26344197]; VPS26A (BioGRID) [PMID 26344197]; VPS29 (BioGRID) [PMID 26344197]; VPS35 (BioGRID) [PMID 26344197]; WDR5 (BioGRID) [PMID 26344197].
SAC3D1 is in a complex with BRCA2 (CORUM) [PMID 16239144]; INTS10 (CORUM) [PMID 16239144]; INTS11 (CORUM) [PMID 16239144]; INTS2 (CORUM) [PMID 16239144]; INTS4 (CORUM) [PMID 16239144]; INTS5 (CORUM) [PMID 16239144]; INTS6 (CORUM) [PMID 16239144]; INTS7 (CORUM) [PMID 16239144]; INTS8 (CORUM) [PMID 16239144]; INTS9 (CORUM) [PMID 16239144]; LENG8 (CORUM) [PMID 16239144]; SEM1 (CORUM) [PMID 16239144].